Disease: Myopathy, Centronuclear, Autosomal Dominant
Species: Homo sapiens
Database: DisGeNET, all sources
UMLS: C1834558
Class: Disease or Syndrome

Score 0.3 or more (14):
DNM2, MTMR14, BIN1, RYR1, MTM1, ACTA1, MYF6, MYH7, STIM1, TPM2, TPM3, SELENON, ORAI1, CCDC78

Score below 0.1, mostly text-mined (2):
MAD2L1BP KIF1B
